Set: PMC3144045__F1
Species: Homo sapiens
Database: Harmonizome dataset PFOCR Pathway Figure Associations 2023
Description: Signal pathway activation by different surface PRRs (Pathway Figure Optical Character Recognition, )
Study: PMC3144045
Link: https://pfocr.wikipathways.org/figures/PMC3144045__F1.html
Set type: pathway

Genes (12):
MYD88 BCL10 IRAK2 MALT1 TRAF6 IRAK4 CARD9 IRAK1 MAL SRC SYK HFE
